regulation of timing of neuron differentiation
Rattus norvegicus, Gene Ontology annotations

The process controlling the activation and/or rate at which a relatively unspecialized cell acquires features of a neuron.

Identifier: GO:0060164
Parent terms: is a regulation of neuron differentiation; is a regulation of timing of cell differentiation
Child terms with annotated genes: regulation of timing of subpallium neuron differentiation (1)
Aspect: biological process
Evidence codes: ISO sequence orthology

Genes annotated directly: acts upstream of or within, ISO (4):
Nr2e1 Sox5 Hes3 Hes1

Further genes annotated to more specific terms (1):
Ascl1
